Organism: Bos taurus
Source: Gene Ontology annotations
Aspect: biological process
Evidence codes: IEA electronic annotation; ISS sequence or structural similarity

Genes annotated directly (1):
- ATG4B (autophagy related 4B cysteine peptidase): involved in, IEA; ISS

Further genes annotated to more specific terms (14):
ATG12, ATG13, ATG2A, ATG4A, ATG4D, ATG5, ATG7, ATG9A, ATG9B, RB1CC1, SNX30, ULK3, VPS4A, VPS4B

GO term: microautophagy
A type of autophagy where cytosolic components are ingested by late endosomes, lysosomes or yeast-type lytic vacuoles by direct invagination of the compartment membrane without prior sequestration into an autophagosome. The engulfing membranes fuse, resulting in the lysosomal delivery of the cargo wrapped in a single membrane derived from the invaginated lysosomal membrane.
Identifier: GO:0016237
Parent terms: is a autophagy
Child terms with annotated genes: piecemeal microautophagy of the nucleus (13); late endosomal microautophagy (2)
